Organism: Caenorhabditis elegans
Source: Alliance of Genome Resources disease annotations
Evidence codes: IEA electronic annotation

Associated genes (1):
- sax-2 (MOR2-PAG1_N domain-containing protein;Protein furry C-terminal domain-containing protein): implicated via orthology, IEA based on FRYL (Hsa)

Disease: Pan-Chung-Bellen syndrome
A syndromic intellectual disability characterized by developmental delay, impaired intellectual development, dysmorphic features, and congenital anomalies in cardiovascular, skeletal, gastrointestinal, renal, and urogenital systems that has material basis in heterozygous mutation in the FRY-like transcription coactivator gene on chromosome 4p11.
Identifier: DOID:0061146
Synonyms: FRYL RELATED DISORDER; PCBS
Parent terms: is a autosomal dominant disease; is a syndromic intellectual disability; is a Multiple Abnormalities
